Disease: combined oxidative phosphorylation deficiency 33
Species: Rattus norvegicus
Database: Rat Genome Database disease ontology annotations
Description: A combined oxidative phosphorylation deficiency that has material basis in homozygous or compound heterozygous mutation in the C1QBP gene on chromosome 17p13.2.
Identifier: DOID:0111495
Synonyms: C1QBP-related condition; COXPD33
Parent terms: is a autosomal recessive disease; is a combined oxidative phosphorylation deficiency
Evidence codes: ISO sequence orthology

Genes annotated directly (1):
- C1qbp (complement C1q binding protein): ISO from OMIM; ISO from ClinVar PMID:17576681
